Relations of Homo sapiens VWCE in curated interaction databases, through Pathway Commons

VWCE interacts with CBX4 (IntAct/BioGRID) [PMID 28514442, 33961781]; CERK (IntAct/BioGRID) [PMID 28514442, 33961781]; CILP2 (IntAct/BioGRID) [PMID 28514442, 33961781]; COL26A1 (IntAct/BioGRID) [PMID 28514442]; CTU1 (IntAct/BioGRID) [PMID 28514442, 33961781]; E4F1 (IntAct/BioGRID) [PMID 28514442, 33961781]; EGFL7 (IntAct/BioGRID) [PMID 28514442, 33961781]; EMILIN3 (IntAct/BioGRID) [PMID 28514442, 33961781]; FBN2 (IntAct/BioGRID) [PMID 28514442, 33961781]; FBXO21 (IntAct/BioGRID) [PMID 28514442, 33961781]; FIZ1 (IntAct/BioGRID) [PMID 28514442, 33961781]; HLA-DPA1 (IntAct/BioGRID) [PMID 28514442, 33961781]; HLA-DPB1 (IntAct/BioGRID) [PMID 28514442, 33961781]; HOXA1 (IntAct/BioGRID) [PMID 21653829]; HSPA1A (BioGRID) [PMID 28514442, 33961781]; HSPA1B (BioGRID) [PMID 28514442, 33961781]; HSPA5 (IntAct/BioGRID) [PMID 28514442, 33961781]; HSPA7 (BioGRID) [PMID 28514442, 33961781]; IDE (IntAct/BioGRID) [PMID 28514442, 33961781]; ITFG2 (IntAct/BioGRID) [PMID 28514442, 33961781]; ITSN1 (BioGRID) [PMID 22558309]; KPTN (IntAct/BioGRID) [PMID 28514442, 33961781]; KRTAP15-1 (IntAct/BioGRID) [PMID 32296183]; LAMB2 (IntAct/BioGRID) [PMID 28514442]; LTBP1 (IntAct/BioGRID) [PMID 28514442, 33961781].
VWCE interacts with LTBP4 (IntAct/BioGRID) [PMID 28514442, 33961781]; MEOX2 (BioGRID) [PMID 32296183]; NUFIP2 (IntAct/BioGRID) [PMID 21653829, 28514442, 33961781]; PIGA (IntAct/BioGRID) [PMID 28514442, 33961781]; POLRMT (IntAct/BioGRID) [PMID 28514442, 33961781]; POMT1 (IntAct/BioGRID) [PMID 28514442, 33961781]; POMT2 (IntAct/BioGRID) [PMID 28514442, 33961781]; RECQL4 (IntAct/BioGRID) [PMID 28514442]; RPUSD4 (IntAct/BioGRID) [PMID 28514442, 33961781]; SCRIB (IntAct) [PMID 24550280]; SP2 (BioGRID) [PMID 33961781]; SQSTM1 (IntAct/BioGRID) [PMID 28514442, 33961781]; TIMP3 (IntAct/BioGRID) [PMID 28514442]; TMEM160 (IntAct/BioGRID) [PMID 28514442, 33961781]; TSR3 (IntAct/BioGRID) [PMID 28514442]; TTLL5 (IntAct/BioGRID) [PMID 28514442, 33961781]; ZBTB33 (IntAct/BioGRID) [PMID 28514442, 33961781]; ZBTB9 (IntAct/BioGRID) [PMID 28514442, 33961781]; ZKSCAN1 (IntAct/BioGRID) [PMID 28514442]; ZNF146 (IntAct/BioGRID) [PMID 28514442, 33961781]; ZNF20 (IntAct/BioGRID) [PMID 32296183]; ZNF302 (IntAct/BioGRID) [PMID 28514442, 33961781]; ZNF316 (IntAct/BioGRID) [PMID 28514442, 33961781]; ZNF324 (IntAct/BioGRID) [PMID 28514442, 33961781]; ZNF358 (IntAct/BioGRID) [PMID 28514442, 33961781].
VWCE interacts with ZNF408 (BioGRID) [PMID 33961781]; ZNF430 (IntAct/BioGRID) [PMID 28514442, 33961781]; ZNF444 (IntAct/BioGRID) [PMID 28514442, 33961781]; ZNF460 (IntAct/BioGRID) [PMID 28514442, 33961781]; ZNF620 (IntAct/BioGRID) [PMID 28514442, 33961781]; ZNF627 (IntAct/BioGRID) [PMID 28514442, 33961781]; ZNF664 (IntAct/BioGRID) [PMID 28514442, 33961781]; ZNF669 (IntAct/BioGRID) [PMID 28514442, 33961781]; ZNF696 (IntAct/BioGRID) [PMID 28514442, 33961781]; ZNF74 (IntAct/BioGRID) [PMID 28514442, 33961781]; ZNF747 (IntAct/BioGRID) [PMID 28514442, 33961781]; ZNF764 (IntAct/BioGRID) [PMID 28514442, 33961781]; ZNF77 (IntAct/BioGRID) [PMID 28514442, 33961781]; ZNF8 (IntAct/BioGRID) [PMID 28514442, 33961781]; ZNHIT6 (IntAct/BioGRID) [PMID 28514442, 33961781]; ZSCAN21 (IntAct/BioGRID) [PMID 28514442, 33961781].